Gene set: hdac4
Organism: Homo sapiens
Source: Harmonizome dataset GeneRIF Biological Term Annotations
Set type: biological term
Association: gene-biological term associations from literature-supported statements describing functions of genes
Measurement: association by literature curation
histone deacetylase 4. Histones play a critical role in transcriptional regulation, cell cycle progression, and developmental events. Histone acetylation/deacetylation alters chromosome structure and affects transcription factor access to DNA. The protein encoded by this gene belongs to class II of the histone deacetylase/acuc/apha family. It possesses histone deacetylase activity and represses transcription when tethered to a promoter. This protein does not bind DNA directly, but through transcription factors MEF2C and MEF2D. It seems to interact in a multiprotein complex with RbAp48 and HDAC3. [provided by RefSeq, Jul 2008] (NCBI Entrez Gene Database, 9759)

Genes (51):
HDAC9, THBD, PTGES, RGS2, MIR206, PTPA, MIR200A, HDAC2, CDKN2A, RANBP2, MIR22, ZBTB16, MIR1-2, HDAC7, CDKN1A, YWHAQ, SP1, MEF2A, IL5, TP53BP1, EP300, HDAC1, RUNX2, HIF1A, HDAC3,
NCR3, EGR1, NFE2L2, ATF2, CAMK2D, NCOR2, MMP13, HDAC5, HHIP, YY1, HDAC4, IL24, TP53, KAT2B, ESR1, PTH, MAPK8, BACH2, TGFB1, KDM5B, RARB, HDAC8, EZH2, VEGFA, IFRD1,
RCOR1
